Set: tRNA aminoacylation (GO:0043039)
Species: Caenorhabditis elegans
Database: WormEnrichr library Coexpression Predicted GO Biological Process 2018
Set type: genes predicted for the term from their co-expression with genes already linked to it

Genes (200):
rpl-11.1 tars-1 copg-1 sqv-1 xpd-1 tpp-2 Y54E10A.11 spl-1 pad-1 npp-14 egl-45 rpl-6 trpp-8 rps-4 K10C3.5 aars-2 rme-8 abce-1 nol-6 puf-8 gmps-1 hsp-60 mrps-15 rps-3 atad-3
K02F3.12 cdc-48.1 dna-2 tbcd-1 pitr-1 npp-9 skih-2 farl-11 fkb-6 Y53C12B.1 sqv-6 pph-5 ppw-1 met-2 mtrf-1L vps-11 pas-7 pifk-1A abcf-3 lars-2 cogc-1 R06F6.8 smgl-1 F46B6.6 hpo-29
ocrl-1 R05D3.12 T04A8.7 hipr-1 mut-7 rpn-1 cyp-31A2 ears-1 alkb-8 nud-1 hrde-1 eef-2 elli-1 aars-1 vha-7 erfa-1 rtel-1 tat-3 F46F11.1 rrf-3 qns-1 tufm-1 vps-54 mre-11 lars-1
map-2 fln-1 psme-4 elpc-1 rack-1 gfm-1 tufm-2 catp-6 mut-14 msh-6 znfx-1 agef-1 mlst-8 dyci-1 rpsa-1 hsp-6 ints-1 sec-23 Y119D3B.14 mars-1 fbf-2 K05C4.5 dars-1 eat-3 cogc-3
uba-1 puf-12 F44E7.4 rps-7 parg-1 ife-3 rpn-2 clk-2 qars-1 dis-3 ubr-1 cdc-48.2 zyg-9 pars-1 vps-35 eif-3.B eelo-2 Y48C3A.20 glh-2 iars-1 acly-2 csr-1 gsy-1 nrde-2 gcn-1
nsun-2 hmt-1 parn-1 T05H10.1 acl-8 rbd-1 toe-1 kars-1 wrn-1 mppb-1 par-4 gop-1 htp-3 prmt-5 phka-1 nmy-2 rme-2 T22D1.3 sart-3 cra-1 Y54E2A.4 rde-12 cogc-4 ddb-1 atl-1
rde-1 sep-1 dro-1 iars-2 fars-3 coq-8 tsn-1 rod-1 erfa-3 top-3B polq-1 hip-1 wars-1 Y45F10D.7 hsp-90 sqv-4 cct-4 ppgn-1 prg-1 fars-1 cox-15 cin-4 marc-6 nuo-5 ttc-7
nars-1 hsp-1 spg-7 aak-1 cars-1 ints-2 sdha-2 npp-6 K12D12.5 msh-5 ddl-3 ego-1 lin-41 letm-1 prde-1 cua-1 vars-1 cul-3 wago-4 F25G6.9 disl-2 tag-151 chc-1 xpo-3 him-6
